SPSB1
Homo sapiens, Harmonizome dataset Pathway Commons Protein-Protein Interactions

splA/ryanodine receptor domain and SOCS box containing 1.  (NCBI Entrez Gene Database, 80176)

Link: http://www.ncbi.nlm.nih.gov/gene/80176
Set type: interacting protein
Association: protein-protein associations from low-throughput or high-throughput protein-protein interaction data
Measurement: association by data aggregation

Genes (20):
- PAWR (pro-apoptotic WT1 regulator)
- DDX4 (DEAD-box helicase 4)
- ELOB (elongin B)
- PRMT1 (protein arginine methyltransferase 1)
- RASA1 (RAS p21 protein activator 1)
- ELOC (elongin C)
- HSP90AA1 (heat shock protein 90 alpha family class A member 1)
- CUL5 (cullin 5)
- ATM (ATM serine/threonine kinase)
- TP53 (tumor protein p53)
- HSP90AB1 (heat shock protein 90 alpha family class B member 1)
- NOS2 (nitric oxide synthase 2)
- PRMT6 (protein arginine methyltransferase 6)
- TP73 (tumor protein p73)
- UBC (ubiquitin C)
- RNF7 (ring finger protein 7)
- KDM1A (lysine demethylase 1A)
- ELAVL1 (ELAV like RNA binding protein 1)
- MET (MET proto-oncogene, receptor tyrosine kinase)
- SUV39H1 (SUV39H1 histone lysine methyltransferase)
